microRNA set: gamma-aminobutyric acid catabolic process (GO:0009450)
Species: Homo sapiens
Database: miEAA, GO Annotations indirect mature

microRNAs (54):
- hsa-miR-4520-2-3p
- hsa-miR-143-3p
- hsa-miR-215-5p
- hsa-miR-4722-3p
- hsa-miR-192-5p
- hsa-miR-4297
- hsa-miR-2682-3p
- hsa-miR-155-5p
- hsa-miR-3199
- hsa-miR-6847-3p
- hsa-miR-520d-5p
- hsa-miR-516a-3p
- hsa-miR-4770
- hsa-miR-939-3p
- hsa-miR-5088-5p
- hsa-miR-4529-3p
- hsa-miR-7162-5p
- hsa-miR-365a-5p
- hsa-miR-30c-5p
- hsa-miR-24-3p
- hsa-miR-5581-5p
- hsa-miR-6852-5p
- hsa-miR-1976
- hsa-miR-525-5p
- hsa-miR-6742-3p
- hsa-miR-1283
- hsa-miR-4279
- hsa-miR-6783-3p
- hsa-miR-1343-3p
- hsa-miR-4709-3p
- hsa-miR-7850-5p
- hsa-miR-29a-3p
- hsa-miR-3188
- hsa-miR-877-3p
- hsa-miR-520a-5p
- hsa-miR-524-5p
- hsa-miR-6747-3p
- hsa-miR-23b-5p
- hsa-miR-335-5p
- hsa-miR-8052
- hsa-miR-6781-3p
- hsa-miR-122-3p
- hsa-miR-147b-3p
- hsa-miR-365b-5p
- hsa-miR-6088
- hsa-miR-516b-3p
- hsa-miR-4252
- hsa-miR-6727-3p
- hsa-miR-561-5p
- hsa-miR-4520-5p
- hsa-miR-210-3p
- hsa-miR-4437
- hsa-miR-4520-3p
- hsa-miR-23a-5p
